Organism: Homo sapiens
Source: Orphanet rare diseases and associated genes

Associated genes (1):
- ACADM: disease-causing germline mutation(s), PMID:20301597

Disease: Medium chain acyl-CoA dehydrogenase deficiency
Medium chain acyl-CoA dehydrogenase (MCAD) deficiency (MCADD) is an inborn error of mitochondrial fatty acid oxidation characterized by a rapidly progressive metabolic crisis, often presenting as hypoketotic hypoglycemia, lethargy, vomiting, seizures and coma, which can be fatal in the absence of emergency medical intervention.
Identifier: ORPHA:42
Parent terms: is a Acyl-CoA dehydrogenase deficiency
